Organism: Homo sapiens
Source: ChEA3 tissue library, urinary
Content: genes co-expressed with the factor in samples of this tissue

Co-expressed genes (300):
MRPL58 GRPEL1 EIF5A MRPS7 MDH2 PRELID1 DDX28 TIMM22 MAD2L1BP FKBPL PREB CDK5 MRPL12 NAXE ATP5MF VPS25 MRPS18A MRPS18B MRPL37 MRPL38 MPV17L2 MRM2 ERAL1 CLPP GEMIN7
TUBG1 POP7 PEF1 PSMD8 CMC4 COA4 LTAP1 AIMP2 PPIF ZDHHC16 TSFM APEX2 PYCR3 NAA10 MRM1 TRAPPC3 EIF3I SDHB DCTPP1 NABP2 NELFE C18ORF21 JTB RP5-1028K7.3 ELOF1
IMP4 UBL4A BYSL PSMB4 PSMC2 RNF113A SRP68 APRT MRPS34 NME1 NSDHL NHP2 ARF1 TACO1 HCCS NOP16 MRPS10 ABCF2 LRRC59 HGH1 RPUSD1 MRPL16 VDAC1 NME2 CCDC137
COPS3 PSMB2 PDZD11 MRPL2 MRM3 GOT2 SIGMAR1 UBE2S GTF3A TMEM11 C1QBP RPS19BP1 SMPD2 SRPRB CCT7 PUSL1 SNRPA1 LSM12 TXN CHCHD2 SRM AATF LSM4 NTMT1 PPA1
MRPL10 TMEM106C TMX2 BCKDK PSMD3 IFRD2 HSD17B10 MRPL49 DPM2 ABCF1 PSMB3 PSMC5 MRPL13 MRPS12 MAP6D1 TIGD3 SCAMP3 RAB5IF MRPS24 HPRT1 PSME3 SLC39A3 BOLA2B NT5C3B MRPL4
CCDC51 NR2C2AP SLC25A5 ABT1 DDX49 AURKAIP1 PDSS1 TUFM TMEM52 TOMM22 AP2S1 WDR46 NUDT5 AKT1S1 TOMM6 C9orf40 POLR3H SSBP1 RPA2 ETFA PIGW EXOSC4 EFTUD2 ECE2 HAX1
COQ3 EXOSC5 COPRS MRPS15 SFXN4 TIMM17B PPAN UFSP1 ADISSP GMNN XTBD1 DARS2 THAP7 PPM1G USP39 RPP25L RUVBL2 FARSA ALYREF CYC1 SURF2 SNRPC SNRPB MIF4GD NSUN2
STOML2 SNRNP25 LSM10 SNRPD3 OXLD1 TLCD1 MEA1 CLP1 PPP1R7 CMAS MRTO4 DPH2 LAGE3 SLC27A4 RFC2 MRPL45 MLST8 PET117 PPP4C METTL23 NDUFA8 GLA CCDC86 RPF1 EMC6
PSMA5 MIF ARPC1A UBL7 EIF2B1 PPIL1 EPOP POLR2F ATP5PB SDHAF1 PSMD4 PPIA NSUN5 GLO1 BNIP1 TIMM23 HOXC13 DCUN1D5 ARPIN-AP3S2 PMPCA POLR2E SNAPIN DOLK RPL27 CTPS1
BIRC5 STRAP EI24 RPP21 MTFP1 FARSB PRADC1 UBE2M COX10 RPP25 LRR1 PFDN6 BAK1 UBAC1 CD320 TMEM203 PDCD5 EBNA1BP2 FUNDC1 RAN DRG1 ICMT TIMM10 CCT3 SLC66A1
TOMM40 TALDO1 GRWD1 GEMIN8P4 TMEM177 SCO2 PSMA4 HDDC3 TIMM8A RPL26L1 NUDC PHB1 TMUB1 ALG3 STRA13 NDUFAF8 MTFR2 SGTA PAM16 SLC35A4 PSMD12 RP11-500M8.7 ARMC6 RAB9A IPO4
RPP40 NDUFB10 ALKBH1 TK1 ISOC1 KARS1 NDUFAF2 ATAD3A BCS1L NKX2-8 COPS6 TRMT6 SLC25A19 EIF2S1 IRAK1 SENP3 PSMG3 DHX16 EMC8 LHX2 EIF4A3 AC004967.7 KRT10-AS1 PRDX1 JMJD4

Transcription factor: MLX (MAX dimerization protein MLX)
